L-tryptophan catabolic process
Caenorhabditis elegans, Gene Ontology annotations

The chemical reactions and pathways resulting in the breakdown of L-tryptophan.

Identifier: GO:0006569
Synonyms: tryptophan breakdown; tryptophan catabolism; tryptophan degradation
Parent terms: is a amino acid catabolic process; is a aromatic amino acid catabolic process; is a indole-containing compound catabolic process; is a proteinogenic amino acid catabolic process
Aspect: biological process
Evidence codes: IBA biological aspect of ancestor; IDA direct assay; IEA electronic annotation

Genes annotated directly (7):
- afmd-1 (BD-FAE-like domain-containing protein): involved in, IBA
- afmd-2 (Abhydrolase_3 domain-containing protein;Alpha/beta hydrolase fold-3 domain-containing protein): involved in, IBA
- haao-1 (3-hydroxyanthranilate 3,4-dioxygenase): involved in, IEA
- kmo-1 (Kynurenine 3-monooxygenase): involved in, IEA
- kynu-1 (Kynureninase): involved in, IEA; IBA
- pah-1 (Phenylalanine-4-hydroxylase): involved in, IDA PMID:18460651
- tdo-2 (Tryptophan 2,3-dioxygenase): involved in, IEA; IBA
